Organism: Homo sapiens
Source: Gene Ontology annotations
Aspect: biological process
Evidence codes: IEA electronic annotation; IMP mutant phenotype; ISS sequence or structural similarity

Genes annotated directly (8):
- BMP2 (bone morphogenetic protein 2): involved in, IMP PMID:17992660; IEA
- BMP4 (bone morphogenetic protein 4): involved in, IMP PMID:17992660; IEA
- BMPR2 (bone morphogenetic protein receptor type 2): involved in, IMP PMID:17992660
- ERRFI1 (ERBB receptor feedback inhibitor 1): involved in, ISS; IEA
- FOXF1 (forkhead box F1): involved in, IMP PMID:19500772
- STRA6 (signaling receptor and transporter of retinol STRA6): involved in, IMP PMID:17273977
- TCF21 (transcription factor 21): involved in, ISS
- WFDC2 (WAP four-disulfide core domain 2): involved in, ISS

GO term: lung vasculature development
The biological process whose specific outcome is the progression of a lung vasculature from an initial condition to its mature state. This process begins with the formation of the lung vasculature and ends with the mature structure. The lung vasculature is composed of the tubule structures that carry blood or lymph in the lungs.
Identifier: GO:0060426
Synonyms: pulmonary vasculature development
Parent terms: is a vasculature development; part of lung development
